# WAY-301565

Organism: Homo sapiens
Source: Probes & Drugs

Targets (4):
- KDM4E (lysine demethylase 4E): biochemical pActivity 4.55
- AMPC: biochemical pActivity 4.55
- ALDH1A1 (aldehyde dehydrogenase 1 family member A1): biochemical pActivity 4.5
- HPGD (15-hydroxyprostaglandin dehydrogenase): biochemical pActivity 4.5
